abdominal ventral campaniform sensillum vc5
Drosophila melanogaster, Alliance of Genome Resources curated wild-type expression

A ventrally located campaniform sensillum of larval abdominal segments 1-7 whose external sensory structure is surrounded by a ruffled annulus and which is innervated by the 2 dendrites of the v'es2 neurons.

Identifier: FBbt:00002903
Synonyms: abdominal ventral sensillum campaniformium vc5; p6; vp5
Parent terms: is a larval abdominal sensillum; is a campaniform sensillum; part of larval ventral' sensory cluster of A1-7

Genes expressed here (3):
- Rh6 (Rhodopsin 6): (third instar larval stage, in situ reporter) PMID:27705783
- TrpA1 (Transient receptor potential cation channel A1): (third instar larval stage, in situ reporter) PMID:27705783
- Rh5 (Rhodopsin 5): (third instar larval stage, in situ reporter) PMID:27705783
